Organism: Xenopus laevis
Source: Alliance of Genome Resources disease annotations
Evidence codes: IEA electronic annotation

Associated genes (1):
- g6pc3.L (glucose 6 phosphatase, catalytic 3 L homeolog): implicated via orthology, IEA based on G6PC3 (Hsa)

Disease: severe congenital neutropenia 4
A severe congenital neutropenia that has material basis in homozygous or compound heterozygous mutation in the G6PC3 gene on chromosome 17q21.31.
Identifier: DOID:0112136
Synonyms: autosomal recessive severe congenital neutropenia due to G6PC3 deficiency; G6PC3-RELATED CONDITION; SCN4; severe congenital neutropenia, autosomal recessive 4; severe congenital neutropenia-pulmonary hypertension-superficial venous angiectasis syndrome
Parent terms: is a severe congenital neutropenia; is a autosomal recessive disease
